Phenotype: increased rate of microtubule depolymerization during vegetative growth
Species: Schizosaccharomyces pombe
Database: PomBase single-locus phenotype annotations
Description: A microtubule cytoskeleton organization phenotype observed in the vegetative growth phase of the life cycle in which microtubule depolymerization, i.e. the removal of tubulin dimers from a microtubule, occurs at a greater rate, or speed, than normal.
Identifier: FYPO:0003194
Synonyms: increased microtubule depolymerization rate during vegetative growth; increased rate of microtubule depolymerisation during vegetative growth
Parent terms: is a abnormal rate of microtubule depolymerization during vegetative growth
Child terms with annotated genes: increased rate of microtubule depolymerization ahead of moving spindle pole body (1)

Genes whose perturbation gives this phenotype (4):
- klp5 (kinesin-8 family plus-end directed microtubule motor Klp5): klp5delta (deletion, microscopy) PMID:18799626
- mmb1 (mitochondrial microtubule binder Mmb1): mmb1delta (deletion, microscopy) PMID:36633091
- pka1 (cAMP-dependent protein kinase catalytic subunit Pka1): pka1+ (wild_type, Overexpression, microscopy) PMID:26443240
- tip1 (CLIP170 family protein Tip1): tip1delta (deletion, microscopy) PMID:11007487

Further genes annotated to more specific terms (1):
- alp4 (gamma tubulin complex GCP2 subunit Alp4)
